miR-488-3p
Homo sapiens, TargetScan Human 7.2

Method: predicted from conserved seed matches in 3' UTRs; 8mer sites are usually the strongest, then 7mer-m8 and 7mer-A1

Predicted targets whose best site is 7mer-a1 (87):
ABCA12, ABRA, ACVR1C, AMD1, APTX, ARHGAP24, BMP2, BNC2, CAPZA1, CBX5, CRACD, CREB1, CYBRD1, DCX, DNAJB1, DSEL, EIF2S2, ELK3, EML6, FAM216B, FANCB, FBXL4, FBXO9, FGD1, FOXE1,
HAS2, HECW1, HECW2, HIF1AN, HIKESHI, HSPD1, IMPG2, JDP2, KCNN3, LITAF, LRRC40, MGAT2, MIP, MTCL3, MYCBP2, MYO1A, NAA50, NEXMIF, NLGN3, NPEPPS, NSUN3, PARP8, PCSK5, PDCD4, PDE3A,
PHF8, PHKA2, PKNOX1, PLEKHA3, PRDM6, RAB30, RAB37, RAP1A, RAPGEF4, RNFT2, ROCK1, RXRB, S1PR1, SAMD5, SERBP1, SFTA3, SKP1, SLC25A53, SLC2A12, SLC35E2B, SMAD6, SNAP25, SP3, SPRED1, SUPT5H,
TENT4B, TIFAB, TMEM184C, TNFAIP8, TSC22D1, UNK, USP48, VAMP4, ZDHHC21, ZFAND5, ZPR1, ZSWIM7

Predicted targets whose best site is 7mer-m8 (194):
HAUS5 NUP88 SPTSSA SUPT3H WBP11 CALCR ZFP69B KCNK5 HCFC2 LRRC41 KIAA0087 NGDN ZDHHC8 VPS35 WDR7 RAB3B SP6 C1GALT1 GRIN2D RAP2B APBB2 CERS6 SH2B3 ZDHHC14 NPFFR1
GTF2I ARPP19 SORL1 RPL7 MYPN AP3B1 OTUD4 TMEM248 AGO3 VASH1 AKR1B1 UTP15 PIK3R1 ZBTB4 REPS2 ALG14 HM13 RASSF5 SLC71A1 POLR2F ARFIP2 TMEM260 VAPB PTGR3 CELF3
IQSEC1 IMPACT MNAT1 CCDC85C ZNF451 MCUR1 ARPC4-TTLL3 ORC2 CCDC88A CDYL2 VPS4B STAG2 STX7 STAM ANKHD1 NCBP3 DCTD RYBP ANKRD13C USP30 SSBP2 STIMATE SP1 SHB PRMT7
TNFRSF13C SYT14 RELCH VPS13B FZD4 ARIH2 CIB2 FEM1C CADM1 CLLU1 MAVS DAB2IP ADAM9 PAFAH1B1 DCAF7 PRIM2 RPP25 SUGT1 UST BKGD LSM10 TTLL3 PAX3 CYB561D1 KDELR3
TMEM167A MTF1 TBC1D15 EIF4E3 RALGAPA2 VPS29 CAPRIN1 AGFG2 CHRDL1 ZNHIT6 PPM1L DOCK5 DNAJA2 HOXA10-HOXA9 PRCP EXT1 MYLK3 NIBAN1 RABEP1 MAPK1 CBL PTPRT NPR3 STK4 EBF1
AC068987.1 NDNF ESRRG TSPAN3 QSOX1 SSX1 KNG1 RBM7 RAB3C ARHGEF6 NFIB CCDC71 ARMCX3 ST8SIA2 PLEKHH2 PRPF40A MAT2B MSH6 BRWD3 SLC7A1 GREM1 PGRMC2 PKIA LHX6 EBF2
ZNF207 TOGARAM2 TNFRSF19 NFIA HIF1A ZFHX3 PXDN BMPR1A ARHGEF11 ZNF687 RNF19B B3GAT2 SSX5 SSX4B WIZ NCBP1 RAB4A EIF3J MAT2A TP53INP2 TET3 VSIG10 CALM1 KDM5A CDKN1B
CSNK2B INTS15 DNAJC10 UBASH3B PEG10 ARID3A TASOR ZFYVE26 SARS1 SNX27 ARK2C METAP1 PCDHB16 RASA1 ACOX1 SLC16A2 COIL SLC39A2 SLC17A7

Predicted targets whose best site is 8mer (158):
AC012123.1, ACVR2B, ADAM11, AEBP2, AFF4, AKAP13, AMOT, ANAPC16, ANKRD12, ANKRD28, ANXA4, AP1AR, ARHGAP19-SLIT1, ATP2B1, BRPF1, BTG1, C1orf56, C7, CCNG1, CDKL4, CENPO, CEP70, CGNL1, CHRM2, CPLANE1,
CREBZF, CSMD1, CTDSPL, CYRIB, DAZ1, DAZ2, DAZ3, DAZ4, DAZL, DENND2C, DIPK1A, DRG1, EFNA5, EIF2S1, EIF3A, EMC4, ENSG00000267168, EPHA5, ERLEC1, ERP44, FAM120A, FAM149B1, FAM222B, FGFR3, FITM2,
FMC1-LUC7L2, FRMD4B, FSCN1, FTO, FUT9, GABPA, GABRB3, GAR1, GATA6, GRPEL2, GUCY1A2, HEPACAM, HIPK2, HS6ST2, HYCC2, IER2, IGF1, KCNJ6, KIAA1217, KLHL15, KLHL3, KLLN, LCOR, LGI1, LOX,
LUC7L2, MAP3K1, MAP3K7, MARCHF3, MFN1, MLEC, MMP16, MON1B, MTUS2, MYORG, NADK, NAT10, NDUFA5, NIPAL3, NOL4L, NRSN2, PAIP2B, PCDH18, PKHD1, PLD5, PLPP3, PLSCR1, PNPT1, POMC, PPM1A,
PPP1R12B, PRDM10, PRIMA1, PRR14L, PRRC2B, PRUNE2, PSEN1, RAB11FIP1, RAB9B, RBBP5, RGS7BP, RHOT1, RIMKLA, RIPK1, RNF141, RPS6KA3, RPS6KA6, RRP8, RSPRY1, SACK1F, SDCBP2, SELENOI, SETX, SHC4, SIN3A,
SLC16A10, SLC40A1, SLC44A1, SLC4A7, SLC8A1, SLC9A7, SLCO1C1, SLITRK6, SMARCC1, SMIM17, SPRY3, SSTR1, STK25, STON1, STXBP5, SV2C, SYT9, TANC2, TBC1D12, TENM1, TMEM105, TMEM33, TNFSF11, TNR, UBE2L3,
USP14, USP31, ZNF23, ZNF281, ZNF366, ZNF396, ZNF667, ZNF791
